Disease: erythema multiforme
Species: Homo sapiens
Database: Alliance of Genome Resources disease annotations
Description: A skin disease that is a type of allergic reaction located in skin, which occurs in response to medications, infections, or illness.
Identifier: DOID:0050185
Parent terms: is a allergic disease; is a vesiculobullous skin disease; is a Erythema
Child terms with annotated genes: Stevens-Johnson syndrome (7)
Evidence codes: IAGP association of genotype and phenotype; IEP expression pattern

Associated genes (5):
- CD40LG (CD40 ligand): marker, IEP PMID:18050371
- CD8A (CD8 subunit alpha): marker, IEP PMID:32433748
- HLA-DQB1 (major histocompatibility complex, class II, DQ beta 1): implicated, IAGP PMID:9627123
- CD40 (CD40 molecule): marker, IEP PMID:18050371
- VEGFA (vascular endothelial growth factor A): marker, IEP PMID:7738351

Further genes annotated to more specific terms (6):
CLU, GSTM1, HLA-A, HLA-B, NFKBIZ, TNF
